# pneumothorax

Organism: Mus musculus
Source: Alliance of Genome Resources disease annotations
Evidence codes: IEA electronic annotation

A pleural disease that is characterized as an abnormal collection of air in the pleural space between the lung and the chest wall.

Associated genes (1):
- Hmox1 (heme oxygenase 1): marker via orthology, IEA based on HMOX1 (Hsa)

Further genes annotated to more specific terms (2):
Lbp Flcn

Identifier: DOID:1673
Synonyms: pressure pneumothorax; spontaneous pneumothorax; tension pneumothorax
Parent terms: is a pleural disease
Child terms with annotated genes: primary spontaneous pneumothorax (2)
